LY75 (Homo sapiens): relations recorded in curated interaction databases

LY75 interacts with CD81 (IntAct) [PMID 32900848]; FATE1 (IntAct) [PMID 25416956].